# Anxiety state

Organism: Homo sapiens
Source: DisGeNET, all sources
Class: Mental or Behavioral Dysfunction

Score below 0.1, mostly text-mined (40):
AMY1A, AMY1B, AMY1C, BDNF, FKBP5, IL1B, APOE, CECR, CNR1, COMT, DRD2, EDNRA, ELK3, GTF2I, HCRT, HTR1A, IL1A, IL6, LEP, LGALS3, MT-CO2, MT-ND2, MT-ND6, NARS1, NFKB2,
NGF, PAM, PYY, TSPAN31, SLC6A4, TNF, TTN, IL1R2, GDE1, NANS, WNT4, SPNS1, EBPL, ARSI, MTCO2P12

UMLS: C0700613
